Organism: Schizosaccharomyces pombe
Source: PomBase single-locus phenotype annotations

Genes whose perturbation gives this phenotype (2):
- dam1 (DASH complex subunit Dam1): dam1+ (wild_type, Overexpression, microscopy) PMID:16079915
- dis2 (type 1 serine/threonine-protein phosphatase catalytic subunit Dis2): dis2-11 (amino_acid_mutation, Not assayed or wild type, microscopy) PMID:8978689

Phenotype: abnormal cell cycle arrest in mitotic metaphase with long polar microtubules
A cellular process phenotype in which progression through the mitotic cell cycle is arrested in metaphase under conditions where arrest does not normally occur, with polar microtubules that are longer than normal.
Identifier: FYPO:0004022
Synonyms: abnormal cell cycle arrest in metaphase with long polar microtubules during mitotic cell cycle; abnormal cell cycle arrest in mitotic metaphase with condensed chromosomes and long polar microtubules; abnormal cell cycle arrest in mitotic metaphase with elongated polar microtubules; abnormal cell cycle arrest in mitotic metaphase with long polar microtubules during vegetative growth; abnormal mitotic cell cycle arrest in metaphase with long polar microtubules
Parent terms: is a abnormal cell cycle arrest in mitotic metaphase; is a long polar microtubules
